mitotic spindle assembly checkpoint (GO:0007094)
Drosophila melanogaster, FlyEnrichr library GO Biological Process GeneRIF

Set type: genes linked to the term through PubMed papers that mention both

Genes (11):
- Bub3 (Bub3)
- Mps1 (Monopolar spindle 1)
- polo (polo)
- SRPK (SR Protein Kinase)
- Pp1-87B (Protein phosphatase 1 at 87B)
- BubR1 (Bub1-related kinase)
- fzy (fizzy)
- rod (rough deal)
- msps (mini spindles)
- mad2 (mad2)
- CycB3 (Cyclin B3)
